mRNA methylation (GO:0080009)
Danio rerio, FishEnrichr library GO Biological Process GeneRIF Predicted zscore

Set type: genes predicted for the term from their co-expression with genes already linked to it

Genes (119):
brca2, ctnna1, tdgf1, kif11, cdc25b, cnp, ttk, pard6gb, dkc1, ajuba, ncaph, bmp15, itpr3, caprin2, hells, ahctf1, sass6, ncapd2, sae1, lmo7b, micall2a, utp25, epcam, ca15b, sox19b,
tnpo2a, lnx2b, ssrp1a, tjp3, znf574, racgap1, smyd5, mylipa, med24, ccnb2, snu13b, wnt8a, mapk14a, aurka, ninl, gspt1l, rac1a, ctcf, fbl, desi2, gdf3, irag2, pak4, slc16a3b, ccnb1,
snai1a, ddx39ab, slc25a25a, myh9a, pip5k1aa, ccne1, top2a, ctnnb2, vangl2, prmt6, epb41l5, elavl2, tmprss4a, nucleolin, ezh2, bmb, cyp11a1.1, prpf8, sox11b, pcna, mid1ip1l, anln, rarab, ippk, ror2,
llgl1, acvr1l, uhrf1, cdk9, plk1, esco2, dtl, micall2b, axin1, sall4, dnmt1, unga, hdac1, jmjd6, plrg1, cdt1, mkks, rbpja, porcnl, cnot8, aurkb, elavl1a, cad, pou5f3, foxh1,
smad5, ctsba, cdk2, eomesa, nolc1, avd, hcfc1a, gdf9, hmmr, aspm, dvl2, tor1, chd8, cdh1, chd7, asz1, nanog, tbp, fgfr1a
